mitochondrial large ribosomal subunit
Danio rerio, Gene Ontology annotations

The larger of the two subunits of a mitochondrial ribosome. Two sites on the ribosomal large subunit are involved in translation: the aminoacyl site (A site) and peptidyl site (P site).

Identifier: GO:0005762
Parent terms: is a organellar large ribosomal subunit; is a mitochondrial protein-containing complex; part of mitochondrial ribosome
Aspect: cellular component
Evidence codes: IBA biological aspect of ancestor; IEA electronic annotation; ISS sequence or structural similarity

Genes annotated directly (5):
- mrpl14 (mitochondrial ribosomal protein L14): part of, ISS
- mrpl24 (mitochondrial ribosomal protein L24): part of, ISS
- mrpl55 (mitochondrial ribosomal protein L55): part of, IEA; IBA
- mrpl41 (mitochondrial ribosomal protein L41): part of, IEA; ISS; IBA
- mrpl52 (mitochondrial ribosomal protein L52): part of, IEA; IBA

Genes annotated directly: part of, IBA (11):
mrpl1, mrpl12, mrpl16, mrpl2, mrpl3, mrpl32, mrpl34, mrpl42, mrpl44, mrpl47, mrpl49

Genes annotated directly: part of, ISS; IBA (7):
- mrpl36 (mitochondrial ribosomal protein L36)
- mrpl15 (mitochondrial ribosomal protein L15)
- mrpl10 (mitochondrial ribosomal protein L10)
- mrpl4 (mitochondrial ribosomal protein L4)
- mrpl51 (mitochondrial ribosomal protein L51)
- mrpl54 (mitochondrial ribosomal protein L54)
- mrpl23 (mitochondrial ribosomal protein L23)
